Organism: Homo sapiens
Source: Harmonizome dataset DisGeNET Gene-Disease Associations
Set type: disease
Association: gene-disease associations curated from genetic association studies
Measurement: genetic association by data aggregation from genome-wide association and other genetic association studies

Genes (13):
ADORA1, ATM, BMP2, CCN2, CYP2D6, FGF2, FOSB, MAOA, MYOD1, NRGN, OGG1, PON1, SIGMAR1

Gene set: Prenatal Exposure Delayed Effects
Link: https://www.disgenet.org/browser/0/1/0/C0033054
